# Bronchoconstriction

Organism: Homo sapiens
Source: Human Phenotype Ontology gene annotations

Tightening of smooth muscle surrounding the bronchi and bronchioles with consequent wheezing and shortness of breath.

Genes with this phenotype in their diseases (26):
- HLA-G (major histocompatibility complex, class I, G): inherited susceptibility to asthma (OMIM:600807)
- CCL11 (C-C motif chemokine ligand 11): inherited susceptibility to asthma (OMIM:600807)
- MUC7 (mucin 7, secreted): inherited susceptibility to asthma (OMIM:600807)
- AARS1 (alanyl-tRNA synthetase 1): Trichothiodystrophy (ORPHA:33364, occasional)
- TARS1 (threonyl-tRNA synthetase 1): Trichothiodystrophy (ORPHA:33364, occasional)
- IL13 (interleukin 13): inherited susceptibility to asthma (OMIM:600807)
- SCGB3A2 (secretoglobin family 3A member 2): inherited susceptibility to asthma (OMIM:600807)
- TSPYL1 (TSPY like 1): sudden infant death-dysgenesis of the testes syndrome (OMIM:608800)
- MPLKIP (M-phase specific PLK1 interacting protein): Trichothiodystrophy (ORPHA:33364, occasional)
- ALOX5 (arachidonate 5-lipoxygenase): inherited susceptibility to asthma (OMIM:600807)
- TBX21 (T-box transcription factor 21): asthma, nasal polyps, and aspirin intolerance (OMIM:208550)
- CARS1 (cysteinyl-tRNA synthetase 1): Trichothiodystrophy (ORPHA:33364, occasional)
- ACAN (aggrecan): spondyloepimetaphyseal dysplasia, aggrecan type (OMIM:612813)
- HNMT (histamine N-methyltransferase): inherited susceptibility to asthma (OMIM:600807)
- DBR1 (debranching RNA lariats 1): Trichothiodystrophy (ORPHA:33364, occasional)
- ERCC2 (ERCC excision repair 2, TFIIH core complex helicase subunit): Trichothiodystrophy (ORPHA:33364, occasional)
- PTGER2 (prostaglandin E receptor 2): asthma, nasal polyps, and aspirin intolerance (OMIM:208550)
- SDHD (succinate dehydrogenase complex subunit D): Carcinoid syndrome (ORPHA:100093, occasional)
- TNF (tumor necrosis factor): inherited susceptibility to asthma (OMIM:600807)
- ATRX (ATRX chromatin remodeler): Neuroendocrine tumor of stomach (ORPHA:100075, very rare)
- RNF113A (ring finger protein 113A): Trichothiodystrophy (ORPHA:33364, occasional)
- ERCC3 (ERCC excision repair 3, TFIIH core complex helicase subunit): Trichothiodystrophy (ORPHA:33364, occasional)
- GTF2E2 (general transcription factor IIE subunit 2): Trichothiodystrophy (ORPHA:33364, occasional)
- IRF4 (interferon regulatory factor 4): immunodeficiency 131 (OMIM:621097, 2/6)
- GTF2H5 (general transcription factor IIH subunit 5): Trichothiodystrophy (ORPHA:33364, occasional)
- GALNS (galactosamine (N-acetyl)-6-sulfatase): mucopolysaccharidosis type 4A (OMIM:253000, 1/1)

Identifier: HP:4000007
Synonyms: Bronchial constriction; Bronchospasm; Constriction of the bronchi
Parent terms: is a Abnormal bronchus physiology
